# Ganglioside GT1b (d18:0/18:1(9Z))

Organism: Homo sapiens
Source: Harmonizome dataset HMDB Metabolites of Enzymes
Set type: metabolite
Association: protein-metabolite associations by manual literature curation
Measurement: association by literature curation

Genes (39):
B3GALT5 B3GNT5 CD1A CD1B CD1C CD1D CD1E CPTP GBA2 GBGT1 GLTP GLTPD2 GM2A GPAA1 LBP NPC2 PIGA PIGB PIGC PIGF PIGG PIGH PIGK PIGL PIGM
PIGN PIGO PIGP PIGQ PIGS PIGT PIGU PIGV PIGW PIGX PIGY PIGZ PLEKHA8 PLEKHA8P1

Link: http://www.hmdb.ca/metabolites/HMDB11967
